# RAP21 binding targets

Organism: Arabidopsis thaliana
Source: Plant Cistrome DAP-seq (O'Malley et al. 2016)
Assay: DAP-seq on native, methylated leaf genomic DNA
Peaks: 2103
Target rule: peak summit from 1,000 bp upstream to 200 bp downstream of the gene start

Genes with a peak near their start (828):
ABA2, ABCB1, ABCB9, ABCC7, ABCG12, ABCG31, ABCG5, ABCI21, ABO5, ABR1, ACO1, ACR7, ADK1, ADS2, AFH1, AFH14, AFP2, AGF1, AGP1, AGP18, AGT2, AIRP2, AKRP, ALKBH2, ALMT9,
AMR1, ARIA, ARLA1C, ASA2, ASF1B, ASHR2, AT1G01350, AT1G01471, AT1G01810, AT1G01930, AT1G01940, AT1G02070, AT1G03520, AT1G04200, AT1G04670, AT1G04930, AT1G04945, AT1G05136, AT1G05860, AT1G06330, AT1G06640, AT1G06880, AT1G08710, AT1G08870, AT1G08890,
AT1G11380, AT1G11640, AT1G11850, AT1G11930, AT1G13930, AT1G14590, AT1G14680, AT1G15825, AT1G15830, AT1G16520, AT1G17350, AT1G18486, AT1G18490, AT1G18680, AT1G19110, AT1G19140, AT1G19310, AT1G19960, AT1G20132, AT1G21790, AT1G22200, AT1G22410, AT1G23300, AT1G23390, AT1G23560,
AT1G24600, AT1G25320, AT1G25400, AT1G25530, AT1G25682, AT1G26640, AT1G26650, AT1G26660, AT1G27135, AT1G27210, AT1G27990, AT1G28685, AT1G29470, AT1G29530, AT1G29540, AT1G29720, AT1G30475, AT1G30730, AT1G30800, AT1G31150, AT1G31240, AT1G32290, AT1G33250, AT1G33265, AT1G34315,
AT1G36150, AT1G44414, AT1G47271, AT1G47497, AT1G48590, AT1G48750, AT1G49140, AT1G50450, AT1G51410, AT1G52342, AT1G53010, AT1G54420, AT1G55365, AT1G55630, AT1G60230, AT1G60380, AT1G61575, AT1G62010, AT1G62330, AT1G62333, AT1G62422, AT1G62490, AT1G62790, AT1G65070, AT1G65080,
AT1G65950, AT1G66235, AT1G68270, AT1G68568, AT1G69080, AT1G69900, AT1G70650, AT1G71180, AT1G71370, AT1G71530, AT1G71850, AT1G72170, AT1G72240, AT1G72530, AT1G74370, AT1G75000, AT1G75710, AT1G75860, AT1G75870, AT1G76185, AT1G76880, AT1G77680, AT1G77830, AT1G77840, AT1G77880,
AT1G78040, AT1G79030, AT1G79660, AT2G01023, AT2G01480, AT2G01680, AT2G01790, AT2G01970, AT2G02061, AT2G02730, AT2G02780, AT2G04090, AT2G04230, AT2G04235, AT2G05590, AT2G10602, AT2G13440, AT2G13960, AT2G16990, AT2G19240, AT2G19410, AT2G19630, AT2G21130, AT2G21690, AT2G21700,
AT2G22900, AT2G23348, AT2G24560, AT2G25130, AT2G25697, AT2G25760, AT2G25800, AT2G30560, AT2G31940, AT2G32070, AT2G33000, AT2G33550, AT2G33690, AT2G34970, AT2G35880, AT2G35920, AT2G36090, AT2G36695, AT2G37310, AT2G37320, AT2G37580, AT2G37980, AT2G38365, AT2G38870, AT2G40233,
AT2G40400, AT2G40760, AT2G41600, AT2G41610, AT2G41760, AT2G42170, AT2G42270, AT2G42320, AT2G42520, AT2G43140, AT2G43460, AT2G43490, AT2G44630, AT2G44640, AT2G45161, AT2G45780, AT2G46120, AT2G46200, AT2G46520, AT2G46535, AT2G47610, AT2G47960, AT3G01060, AT3G01360, AT3G01620,
AT3G01630, AT3G01705, AT3G01810, AT3G02740, AT3G02790, AT3G03270, AT3G03890, AT3G04040, AT3G04650, AT3G04890, AT3G06320, AT3G06778, AT3G07115, AT3G07120, AT3G07340, AT3G07470, AT3G07480, AT3G07790, AT3G07910, AT3G08740, AT3G09310, AT3G09410, AT3G09430, AT3G09630, AT3G09980,
AT3G10060, AT3G10439, AT3G10440, AT3G10810, AT3G10986, AT3G11591, AT3G13175, AT3G13500, AT3G13700, AT3G13840, AT3G14890, AT3G15180, AT3G15251, AT3G15520, AT3G15780, AT3G17920, AT3G18310, AT3G18535, AT3G18870, AT3G18880, AT3G19274, AT3G19500, AT3G19630, AT3G19990, AT3G20390,
AT3G21215, AT3G22070, AT3G22180, AT3G23090, AT3G23940, AT3G24060, AT3G24600, AT3G24840, AT3G25060, AT3G25580, AT3G25805, AT3G25990, AT3G26130, AT3G26610, AT3G27025, AT3G27120, AT3G27416, AT3G27420, AT3G27610, AT3G28330, AT3G28430, AT3G29300, AT3G29644, AT3G30460, AT3G41761,
AT3G42148, AT3G42150, AT3G42660, AT3G44140, AT3G44950, AT3G45770, AT3G45880, AT3G45965, AT3G47030, AT3G48460, AT3G48550, AT3G48800, AT3G48810, AT3G49230, AT3G49830, AT3G50140, AT3G50270, AT3G50650, AT3G50651, AT3G50682, AT3G52285, AT3G53170, AT3G53370, AT3G53600, AT3G54510,
AT3G54625, AT3G54630, AT3G55350, AT3G55680, AT3G55870, AT3G56120, AT3G56260, AT3G56270, AT3G57540, AT3G57780, AT3G59052, AT3G60410, AT3G60730, AT3G60805, AT3G60810, AT3G60897, AT3G60980, AT3G61010, AT3G61200, AT3G61720, AT3G62810, AT4G01270, AT4G01400, AT4G01410, AT4G02370,
AT4G02820, AT4G03480, AT4G03610, AT4G04221, AT4G04223, AT4G07965, AT4G08330, AT4G09560, AT4G09649, AT4G10030, AT4G10130, AT4G10140, AT4G10270, AT4G10390, AT4G10740, AT4G11270, AT4G11870, AT4G12290, AT4G12650, AT4G13110, AT4G13615, AT4G14290, AT4G14300, AT4G14320, AT4G14330,
AT4G14530, AT4G15120, AT4G16240, AT4G16490, AT4G16748, AT4G17453, AT4G17760, AT4G18030, AT4G19410, AT4G20030, AT4G20080, AT4G20840, AT4G21890, AT4G21926, AT4G22290, AT4G22350, AT4G22360, AT4G23520, AT4G23540, AT4G24170, AT4G26040, AT4G27720, AT4G28405, AT4G28410, AT4G29390,
AT4G29400, AT4G29735, AT4G30040, AT4G30097, AT4G30100, AT4G33930, AT4G33940, AT4G34272, AT4G34412, AT4G34415, AT4G36105, AT4G36510, AT4G37280, AT4G38260, AT4G38401, AT4G38405, AT4G38410, AT4G38810, AT4G39170, AT4G39795, AT4G39838, AT4G39952, AT5G01170, AT5G01595, AT5G01740,
AT5G01881, AT5G01910, AT5G01970, AT5G02450, AT5G02615, AT5G02870, AT5G02960, AT5G03030, AT5G03660, AT5G04160, AT5G04170, AT5G05240, AT5G05330, AT5G05550, AT5G07135, AT5G07140, AT5G10700, AT5G10710, AT5G11230, AT5G11720, AT5G11770, AT5G11900, AT5G13030, AT5G14105, AT5G15581,
AT5G15750, AT5G17070, AT5G17830, AT5G18590, AT5G19025, AT5G20160, AT5G20225, AT5G20580, AT5G22100, AT5G23950, AT5G24340, AT5G24570, AT5G27980, AT5G28442, AT5G35870, AT5G35960, AT5G37130, AT5G38197, AT5G38720, AT5G38730, AT5G39090, AT5G39365, AT5G39370, AT5G39410, AT5G39940,
AT5G40540, AT5G40790, AT5G41450, AT5G42635, AT5G43410, AT5G44230, AT5G46080, AT5G46874, AT5G47550, AT5G47660, AT5G49110, AT5G49138, AT5G51900, AT5G52970, AT5G53260, AT5G54210, AT5G54970, AT5G56140, AT5G57300, AT5G57310, AT5G58000, AT5G58020, AT5G58530, AT5G60460, AT5G60990,
AT5G61412, AT5G62200, AT5G62510, AT5G62580, AT5G63410, AT5G63820, AT5G64320, AT5G65300, AT5G65650, AT5G65860, AT5G65880, AT5G66060, AT5G66840, AT5G67020, AT5G67411, AT5G67455, ATG8E, ATGRIP, ATL43, ATMAP4K ALPHA1, ATP-PRT2, ATPD, ATRER1C1, ATS, ATX1,
ATXR6, ATZW10, AXS2, BETA-VPE, BGAL3, BON2, BSK1, BSK7, BSK9, BT3, BTI3, BUBR1, BXL1, BZIP25, CAK4, CAT5, CCD7, CCP2, CCR1, CDC48C, CDPK1, CEL5, CEN2, CESA1, CESA2,
CHX21, CINV1, CIPK18, CK1, CKS, CLC-D, CLE43, CNGC10, CNI1, COL4, COPT3, CPK15, CRF8, CRR21, CSI1, CSTF77, CXIP4, cycp3;1, CYP707A2, CYP709B2, CYP716A2, CYP71B10, CYP96A5, DEAR2, DEAR3,
DGR2, DHS1, DL1D, DPA4, DRB4, E2F3, emb1129, EMB1674, EMB175, EMB2219, EMB2730, EMB2771, EMB2795, EMB3135, EMB3143, EML3, ENODL16, ENODL17, ENODL19, ERD3, ERF11, EXLA2, EXO84B, EXPA14, EXPA9,
EYE, FAP3, FBS1, FBW2, FHIT, FOLT1, FRI, FRS2, FTRA1, FUT8, FZL, GAD2, GALS1, GAUT15, GAUT3, GDU6, GH3.1, GH9B18, GH9B7, GH9B8, GIK, GIP1, GLIP6, GolS3, GPP1,
GRX480, GSA1, GSL1, GSTT2, GSTU4, GSTU6, GTE7, GulLO1, HAC5, HDA9, HKL3, HPR3, HSF1, HSFA3, HTB2, HVA22D, HVA22E, HVA22K, ILP1, IP5PII, IQD3, KEA2, KEA4, KIWI, LBD11,
LBD9, LEA14, Lhca6, LHCB2.2, LHCB6, LRL3, LRS1, LTI30, LTI78, LYK4, MCT2, MED22B, MEI1, MES6, MGT4, MIR777, MKK5, MORF1, MORF3, MPK20, MPK4, MRLK, MRPL11, MSL3, MSR1,
MSR2, MTHFR2, MTO1, MUR3, MYB97, NAC060, NCRK, NDF5, NEK3, NF-YB3, NG1, NHL1, NKS1, NodGS, NP3, NRS/ER, NTRA, NTT, NUDT2, NUDX26, OEP7, OMR1, OPR1, OPR2, OTP43,
OVA5, P58IPK, PAD2, PAO3, PAP25, PAPS3, PDC3, PDE331, PDIL5-1, PDV1, PERK14, PERK15, PEX13, PFK2, PFK5, PGL34, PGPS2, PHOT2, Phox4, PHS1, PIP1;4, PLP3a, PMM, POM1, PPa4,
PPOX, PRA1.B1, PRA1.B4, PRA1.E, PRA1.F4, PRA1.G1, PRF5, PRMT11, PRP1, PRP4, PSB27, PTP1, PTR1, PUB45, PYL7, QUA1, RACK1C_AT, RAD23B, RALFL33, RAP2.10, RAS1, RBL3, RCAR1, RECQ4A, RGF6,
RHA3A, RHA3B, RHL41, RIBA2, RKP, RLK, RLK902, ROC3, ROF1, ROS3, RPE, RR10, RSW10, RWA2, SARA1A, SCAMP2, SCO3, SERAT1;1, SGT1B, SHN2, SIEL, SK13, sks15, sks5, SKS6,
SLAH1, SLK1, SLT1, SNRK2.1, SOL1, SPPL5, SQE6, SRO5, SRS2, STN8, STR16, SUN1, SUVR4, SWEET9, SYP61, TAF12, TAF13, TBL2, TCP17, TEX1, Tic20-I, TOP3A, TOR, TPPC, TPR2,
TPR3, TRM25, TRXF1, TRZ1, U60.2F, UBP7, UCC3, UDG4, UGT78D2, UGT85A5, UPL2, UVI4, VFB1, VHA-A3, VLN3, VPS20.2, WIP3, WNK7, WOX13, WRKY26, XBAT33, XIB, XIF, XT2, XTH6,
XXT4, XXT5, YUC7

Family: AP2EREBP
GEO sample: GSM1925125
